Lymphoma
Homo sapiens, Human Phenotype Ontology gene annotations

A cancer originating in lymphocytes and presenting as a solid tumor of lymhpoid cells.

Identifier: HP:0002665
Synonyms: Cancer of lymphatic system
Parent terms: is a Hematological neoplasm
Child terms with annotated genes: Hodgkin lymphoma (27); Non-Hodgkin lymphoma (43); Gastric lymphoma (1)

Genes with this phenotype in their diseases (83):
- ACD (ACD shelterin complex subunit and telomerase recruitment factor): Dyskeratosis congenita (ORPHA:1775, occasional)
- ADA (adenosine deaminase): Omenn syndrome (ORPHA:39041, occasional)
- ASXL1 (ASXL transcriptional regulator 1): Systemic mastocytosis with associated hematologic neoplasm (ORPHA:98849, occasional)
- ATM (ATM serine/threonine kinase): ataxia telangiectasia (OMIM:208900)
- BCL10 (BCL10 immune signaling adaptor): lymphoma, non-Hodgkin, familial (OMIM:605027)
- BCL2 (BCL2 apoptosis regulator): Follicular lymphoma (ORPHA:545, very frequent)
- BCL6 (BCL6 transcription repressor): Follicular lymphoma (ORPHA:545, very frequent)
- BLM (BLM RecQ like helicase): Bloom syndrome (OMIM:210900); Bloom syndrome (ORPHA:125, occasional)
- CASP10 (caspase 10): lymphoma, non-Hodgkin, familial (OMIM:605027)
- CD19 (CD19 molecule): immunodeficiency, common variable, 2 (OMIM:240500)
- CD27 (CD27 molecule): lymphoproliferative syndrome 2 (OMIM:615122, 2/8)
- CD28 (CD28 molecule): Sézary syndrome (ORPHA:3162, very frequent); Classic mycosis fungoides (ORPHA:2584, very frequent)
- CDKN2A (cyclin dependent kinase inhibitor 2A): Li-Fraumeni syndrome (ORPHA:524, occasional)
- CHD7 (chromodomain helicase DNA binding protein 7): Omenn syndrome (ORPHA:39041, occasional)
- CHEK2 (checkpoint kinase 2): Li-Fraumeni syndrome (ORPHA:524, occasional)
- CR2 (complement C3d receptor 2): immunodeficiency, common variable, 2 (OMIM:240500)
- CTC1 (CST telomere replication complex component 1): Dyskeratosis congenita (ORPHA:1775, occasional)
- CTLA4 (cytotoxic T-lymphocyte associated protein 4): Autoimmune lymphoproliferative syndrome due to CTLA4 haploinsuffiency (ORPHA:436159, occasional); Sézary syndrome (ORPHA:3162, very frequent); Classic mycosis fungoides (ORPHA:2584, very frequent)
- DCLRE1C (DNA cross-link repair 1C): Omenn syndrome (ORPHA:39041, occasional)
- DDX41 (DEAD-box helicase 41): DDX41-related hematologic malignancy predisposition syndrome (OMIM:616871)
- DIAPH1 (diaphanous related formin 1): Progressive microcephaly-seizures-cortical blindness-developmental delay syndrome (ORPHA:477814, occasional)
- DKC1 (dyskerin pseudouridine synthase 1): Dyskeratosis congenita (ORPHA:1775, occasional)
- DNASE1L3 (deoxyribonuclease 1L3): Hypocomplementemic urticarial vasculitis (ORPHA:36412, occasional)
- FRYL (FRY like transcription coactivator): Pan-Chung-Bellen syndrome (OMIM:621049, 1/1)
- HLA-DQA1 (major histocompatibility complex, class II, DQ alpha 1): celiac disease (OMIM:212750)
- HLA-DQB1 (major histocompatibility complex, class II, DQ beta 1): celiac disease (OMIM:212750)
- HLA-DRB1 (major histocompatibility complex, class II, DR beta 1): Follicular lymphoma (ORPHA:545, very frequent)
- ICOS (inducible T cell costimulator): immunodeficiency, common variable, 2 (OMIM:240500)
- IGH (immunoglobulin heavy locus): Follicular lymphoma (ORPHA:545, very frequent)
- IGHG2 (immunoglobulin heavy constant gamma 2 (G2m marker)): Recurrent infections associated with rare immunoglobulin isotypes deficiency (ORPHA:183675, very rare)
- IGKC (immunoglobulin kappa constant): Recurrent infections associated with rare immunoglobulin isotypes deficiency (ORPHA:183675, very rare)
- IL2RG (interleukin 2 receptor subunit gamma): T-B+NK- severe combined immunodeficiency due to gamma chain deficiency (ORPHA:276, very rare); Omenn syndrome (ORPHA:39041, occasional)
- IL7R (interleukin 7 receptor): Omenn syndrome (ORPHA:39041, occasional)
- ITPR3 (inositol 1,4,5-trisphosphate receptor type 3): immunodeficiency 133 (OMIM:621254, 1/3)
- KIF11 (kinesin family member 11): Microcephaly-chorioretinopathy-lymphedema syndrome (ORPHA:2526, occasional)
- KIT (KIT proto-oncogene, receptor tyrosine kinase): Systemic mastocytosis with associated hematologic neoplasm (ORPHA:98849, occasional)
- LIG4 (DNA ligase 4): LIG4 syndrome (ORPHA:99812, frequent)
- LRBA (LPS responsive beige-like anchor protein): combined immunodeficiency due to LRBA deficiency (OMIM:614700, 1/9)
- MAGT1 (magnesium transporter 1): X-linked immunodeficiency with magnesium defect, Epstein-Barr virus infection and neoplasia (OMIM:300853)
- MDM2 (MDM2 proto-oncogene): Li-Fraumeni syndrome (ORPHA:524, occasional)
- MLH1 (mutL homolog 1): mismatch repair cancer syndrome 1 (OMIM:276300, 5/18)
- MSH6 (mutS homolog 6): mismatch repair cancer syndrome 3 (OMIM:619097, 1/2)
- MYD88 (MYD88 innate immune signal transduction adaptor): Waldenström macroglobulinemia (ORPHA:33226, very frequent); lymphoplasmacytic lymphoma (OMIM:153600, occasional)
- NBN (nibrin): Nijmegen breakage syndrome (OMIM:251260); Nijmegen breakage syndrome (ORPHA:647, occasional)
- NHP2 (NHP2 ribonucleoprotein): Dyskeratosis congenita (ORPHA:1775, occasional)
- NOP10 (NOP10 ribonucleoprotein): Dyskeratosis congenita (ORPHA:1775, occasional)
- NPM1 (nucleophosmin 1): Dyskeratosis congenita (ORPHA:1775, occasional)
- NRAS (NRAS proto-oncogene, GTPase): autoimmune lymphoproliferative syndrome type 4 (OMIM:614470)
- NUDCD3 (NudC domain containing 3): Omenn syndrome (ORPHA:39041, occasional)
- PARN (poly(A)-specific ribonuclease): Dyskeratosis congenita (ORPHA:1775, occasional)
- PGM3 (phosphoglucomutase 3): PGM3-CDG (ORPHA:443811, occasional)
- PNP (purine nucleoside phosphorylase): purine nucleoside phosphorylase deficiency (OMIM:613179)
- PRF1 (perforin 1): lymphoma, non-Hodgkin, familial (OMIM:605027)
- PSMB10 (proteasome 20S subunit beta 10): Omenn syndrome (ORPHA:39041, occasional)
- PTCRA (pre T cell antigen receptor alpha): immunodeficiency 126, susceptibility to (OMIM:620931, 1/1)
- PTEN (phosphatase and tensin homolog): Bannayan-Riley-Ruvalcaba syndrome (ORPHA:109, occasional)
- RAD54B (RAD54 homolog B): lymphoma, non-Hodgkin, familial (OMIM:605027)
- RAD54L (RAD54 like): lymphoma, non-Hodgkin, familial (OMIM:605027)
- RAG1 (recombination activating 1): Omenn syndrome (ORPHA:39041, occasional)
- RAG2 (recombination activating 2): Omenn syndrome (ORPHA:39041, occasional)
- RB1 (RB transcriptional corepressor 1): hereditary retinoblastoma (OMIM:180200)
- RECQL4 (RecQ like helicase 4): Rothmund-Thomson syndrome type 2 (ORPHA:221016, occasional); Baller-Gerold syndrome (ORPHA:1225, occasional)
- RMRP (RNA component of mitochondrial RNA processing endoribonuclease): cartilage-hair hypoplasia (OMIM:250250, occasional); Omenn syndrome (ORPHA:39041, occasional)
- RTEL1 (regulator of telomere elongation helicase 1): Dyskeratosis congenita (ORPHA:1775, occasional)
- RUNX1 (RUNX family transcription factor 1): hereditary thrombocytopenia and hematological cancer predisposition syndrome associated with RUNX1 (OMIM:601399)
- SH2D1A (SH2 domain containing 1A): X-linked lymphoproliferative disease due to SH2D1A deficiency (OMIM:308240, 25/104)
- SRSF2 (serine and arginine rich splicing factor 2): Systemic mastocytosis with associated hematologic neoplasm (ORPHA:98849, occasional)
- STAT3 (signal transducer and activator of transcription 3): Autosomal dominant hyper-IgE syndrome due to STAT3 deficiency (ORPHA:2314, occasional)
- TERC (telomerase RNA component): Dyskeratosis congenita (ORPHA:1775, occasional)
- TERT (telomerase reverse transcriptase): Dyskeratosis congenita (ORPHA:1775, occasional)
- TET2 (tet methylcytosine dioxygenase 2): Systemic mastocytosis with associated hematologic neoplasm (ORPHA:98849, occasional); immunodeficiency 75 (OMIM:619126, 3/3)
- TINF2 (TERF1 interacting nuclear factor 2): Dyskeratosis congenita (ORPHA:1775, occasional)
- TNFRSF13B (TNF receptor superfamily member 13B): immunodeficiency, common variable, 2 (OMIM:240500)
- TNFRSF13C (TNF receptor superfamily member 13C): immunodeficiency, common variable, 2 (OMIM:240500)
- TNFRSF1B (TNF receptor superfamily member 1B): Sézary syndrome (ORPHA:3162, very frequent); Classic mycosis fungoides (ORPHA:2584, very frequent)
- TP53 (tumor protein p53): Li-Fraumeni syndrome (ORPHA:524, occasional)
- TP63 (tumor protein p63): EEC syndrome (ORPHA:1896, occasional)
- TYMS (thymidylate synthetase): Dyskeratosis congenita (ORPHA:1775, occasional)
- USB1 (U6 snRNA biogenesis phosphodiesterase 1): Dyskeratosis congenita (ORPHA:1775, occasional)
- WAS (WASP actin nucleation promoting factor): Wiskott-Aldrich syndrome (ORPHA:906, occasional)
- WRAP53 (WD repeat containing antisense to TP53): Dyskeratosis congenita (ORPHA:1775, occasional)
- XIAP (X-linked inhibitor of apoptosis): X-linked lymphoproliferative disease due to SH2D1A deficiency (OMIM:308240, 25/104)
- ZAP70 (zeta chain of T cell receptor associated protein kinase 70): Combined immunodeficiency due to ZAP70 deficiency (ORPHA:911, very rare)

Further genes annotated to more specific terms (34):
RHOH, IKZF2, FAS, MYC, STK4, TCF4, DEF6, FCHO1, BIRC3, MALT1, PIK3R1, PMS2, HAVCR2, CCND1, NTHL1, TNFRSF9, RASGRP1, COL14A1, CD70, SOCS1, SYK, FASLG, NFATC2, KLHDC8B, FOXP1,
IKZF3, AAGAB, POLE, ITK, SMARCAL1, TTC7A, PTPRC, STAT6, RNF43
